vab-23
Caenorhabditis elegans, WormEnrichr library PPI Hubs BioGRID 2018

Set type: interaction partners of the named gene

Genes (9):
- bir-1 (Chromosomal passenger complex protein bir-1)
- pas-6 (Proteasome subunit alpha type-1)
- gei-4 (BZIP domain-containing protein)
- lin-36 (Protein lin-36)
- prp-21 (uncharacterized protein)
- slfl-5 (Tr-type G domain-containing protein)
- nhr-10 (Nuclear hormone receptor family member nhr-10)
- eif-3.D (Eukaryotic translation initiation factor 3 subunit D)
- pat-12 (Protein pat-12)
